# auxotrophy (nicotinic acid)

Organism: Saccharomyces cerevisiae S288C
Source: Saccharomyces Genome Database phenotype annotations

Genes whose perturbation gives this phenotype (5):
- BNA1 (3-hydroxyanthranilate 3,4-dioxygenase): null, classical genetics PMID:9539135; null, classical genetics PMID:12062417
- BNA2 (dioxygenase BNA2): null, classical genetics PMID:12062417
- BNA4 (kynurenine 3-monooxygenase): null, classical genetics PMID:12062417
- BNA5 (kynureninase): null, classical genetics PMID:12062417
- BNA6 (nicotinate-nucleotide diphosphorylase (carboxylating)): null, classical genetics PMID:12062417

Parent terms: is a auxotrophy
